# pericardial muscle

Organism: Danio rerio
Source: ZFIN single-gene phenotypes, by affected structure or process
Aspect: zebrafish anatomy

Muscle which is paired and runs anterio-posteriorly along the heart and is covered with epicardium.

Genes whose perturbation gives this phenotype (1):
- gaa (alpha glucosidase): (lipid droplet increased amount) WT + MO2-gaa ZDB-PUB-200110-16; (extracellular space increased amount) WT + MO2-gaa ZDB-PUB-200110-16

Identifier: ZFA:0001653
Parent terms: is a muscle; part of trunk musculature
